Organism: Homo sapiens
Source: Enrichr library Rummagene transcription factors
Set type: gene sets mined from supplementary tables of open-access papers
Resource: https://rummagene.com/

Genes (106):
- A4GALT (alpha 1,4-galactosyltransferase (P1PK blood group))
- ABO (ABO, alpha 1-3-N-acetylgalactosaminyltransferase and alpha 1-3-galactosyltransferase)
- AGL (amylo-alpha-1,6-glucosidase and 4-alpha-glucanotransferase)
- ALG10 (ALG10 alpha-1,2-glucosyltransferase)
- ALG10B (ALG10 alpha-1,2-glucosyltransferase B)
- ALG11 (ALG11 alpha-1,2-mannosyltransferase)
- ALG5 (ALG5 dolichyl-phosphate beta-glucosyltransferase)
- ALG8 (ALG8 alpha-1,3-glucosyltransferase)
- ALG9 (ALG9 alpha-1,2-mannosyltransferase)
- ART3 (ADP-ribosyltransferase 3 (inactive))
- ART4 (ADP-ribosyltransferase 4 (inactive) (Dombrock blood group))
- B3GLCT (beta 3-glucosyltransferase)
- B3GNT2 (UDP-GlcNAc:betaGal beta-1,3-N-acetylglucosaminyltransferase 2)
- B3GNT8 (UDP-GlcNAc:betaGal beta-1,3-N-acetylglucosaminyltransferase 8)
- B4GALNT3 (beta-1,4-N-acetyl-galactosaminyltransferase 3)
- B4GALT1 (beta-1,4-galactosyltransferase 1)
- B4GALT3 (beta-1,4-galactosyltransferase 3)
- B4GALT4 (beta-1,4-galactosyltransferase 4)
- B4GALT5 (beta-1,4-galactosyltransferase 5)
- B4GALT7 (beta-1,4-galactosyltransferase 7)
- C1GALT1 (core 1 synthase, glycoprotein-N-acetylgalactosamine 3-beta-galactosyltransferase 1)
- CHPF2 (chondroitin polymerizing factor 2)
- CHSY1 (chondroitin sulfate synthase 1)
- COLGALT2 (collagen beta(1-O)galactosyltransferase 2)
- CSGALNACT2 (chondroitin sulfate N-acetylgalactosaminyltransferase 2)
- DPY19L2 (dpy-19 like 2)
- DPY19L2P1 (DPY19L2 pseudogene 1)
- DPY19L2P2 (DPY19L2 pseudogene 2)
- DPY19L3 (dpy-19 like C-mannosyltransferase 3)
- DPY19L4 (dpy-19 like 4)
- EXTL1 (exostosin like glycosyltransferase 1)
- EXTL3 (exostosin like glycosyltransferase 3)
- FUT1 (fucosyltransferase 1 (H blood group))
- FUT8 (fucosyltransferase 8)
- GALNT1 (polypeptide N-acetylgalactosaminyltransferase 1)
- GALNT10 (polypeptide N-acetylgalactosaminyltransferase 10)
- GALNT11 (polypeptide N-acetylgalactosaminyltransferase 11)
- GALNT12 (polypeptide N-acetylgalactosaminyltransferase 12)
- GALNT18 (polypeptide N-acetylgalactosaminyltransferase 18)
- GALNT2 (polypeptide N-acetylgalactosaminyltransferase 2)
- GALNT5 (polypeptide N-acetylgalactosaminyltransferase 5)
- GALNT6 (polypeptide N-acetylgalactosaminyltransferase 6)
- GALNT7 (polypeptide N-acetylgalactosaminyltransferase 7)
- GALNTL5 (polypeptide N-acetylgalactosaminyltransferase like 5)
- GALNTL6 (polypeptide N-acetylgalactosaminyltransferase like 6)
- GBE1 (1,4-alpha-glucan branching enzyme 1)
- GBGT1 (globoside alpha-1,3-N-acetylgalactosaminyltransferase 1 (FORS blood group))
- GCNT1 (glucosaminyl (N-acetyl) transferase 1)
- GCNT2 (glucosaminyl (N-acetyl) transferase 2 (I blood group))
- GCNT7 (glucosaminyl (N-acetyl) transferase family member 7)
- GXYLT1 (glucoside xylosyltransferase 1)
- GYS1 (glycogen synthase 1)
- HPRT1 (hypoxanthine phosphoribosyltransferase 1)
- MGAT1 (alpha-1,3-mannosyl-glycoprotein 2-beta-N-acetylglucosaminyltransferase)
- MGAT3 (beta-1,4-mannosyl-glycoprotein 4-beta-N-acetylglucosaminyltransferase)
- MGAT5 (alpha-1,6-mannosylglycoprotein 6-beta-N-acetylglucosaminyltransferase)
- MTAP (methylthioadenosine phosphorylase)
- NAMPT (nicotinamide phosphoribosyltransferase)
- OGT (O-linked N-acetylglucosamine (GlcNAc) transferase)
- PARP1 (poly(ADP-ribose) polymerase 1)
- PARP10 (poly(ADP-ribose) polymerase family member 10)
- PARP11 (poly(ADP-ribose) polymerase family member 11)
- PARP12 (poly(ADP-ribose) polymerase family member 12)
- PARP4 (poly(ADP-ribose) polymerase family member 4)
- PIGB (phosphatidylinositol glycan anchor biosynthesis class B)
- PIGC (phosphatidylinositol glycan anchor biosynthesis class C)
- PIGM (phosphatidylinositol glycan anchor biosynthesis class M)
- PIGQ (phosphatidylinositol glycan anchor biosynthesis class Q)
- PIGV (phosphatidylinositol glycan anchor biosynthesis class V)
- PNP (purine nucleoside phosphorylase)
- POFUT4 (protein O-fucosyltransferase 4)
- POGLUT1 (protein O-glucosyltransferase 1)
- POMGNT2 (protein O-linked mannose N-acetylglucosaminyltransferase 2 (beta 1,4-))
- PYGL (glycogen phosphorylase L)
- QPRT (quinolinate phosphoribosyltransferase)
- QTMAN (queuosine-tRNA mannosyltransferase)
- RXYLT1 (ribitol xylosyltransferase 1)
- ST3GAL1 (ST3 beta-galactoside alpha-2,3-sialyltransferase 1)
- ST3GAL2 (ST3 beta-galactoside alpha-2,3-sialyltransferase 2)
- ST3GAL3 (ST3 beta-galactoside alpha-2,3-sialyltransferase 3)
- ST3GAL4 (ST3 beta-galactoside alpha-2,3-sialyltransferase 4)
- ST6GAL1 (ST6 beta-galactoside alpha-2,6-sialyltransferase 1)
- ST6GALNAC1 (ST6 N-acetylgalactosaminide alpha-2,6-sialyltransferase 1)
- ST6GALNAC3 (ST6 N-acetylgalactosaminide alpha-2,6-sialyltransferase 3)
- ST6GALNAC4 (ST6 N-acetylgalactosaminide alpha-2,6-sialyltransferase 4)
- ST6GALNAC6 (ST6 N-acetylgalactosaminide alpha-2,6-sialyltransferase 6)
- ST8SIA1 (ST8 alpha-N-acetyl-neuraminide alpha-2,8-sialyltransferase 1)
- ST8SIA4 (ST8 alpha-N-acetyl-neuraminide alpha-2,8-sialyltransferase 4)
- ST8SIA5 (ST8 alpha-N-acetyl-neuraminide alpha-2,8-sialyltransferase 5)
- ST8SIA6 (ST8 alpha-N-acetyl-neuraminide alpha-2,8-sialyltransferase 6)
- STT3B (STT3 oligosaccharyltransferase complex catalytic subunit B)
- TIPARP (TCDD inducible poly(ADP-ribose) polymerase)
- TNKS2 (tankyrase 2)
- UGCG (UDP-glucose ceramide glucosyltransferase)
- UGGT1 (UDP-glucose glycoprotein glucosyltransferase 1)
- UGGT2 (UDP-glucose glycoprotein glucosyltransferase 2)
- UGT1A10 (UDP glucuronosyltransferase family 1 member A10)
- UGT1A6 (UDP glucuronosyltransferase family 1 member A6)
- UGT1A7 (UDP glucuronosyltransferase family 1 member A7)
- UGT1A8 (UDP glucuronosyltransferase family 1 member A8)
- UGT1A9 (UDP glucuronosyltransferase family 1 member A9)
- UGT2A1 (UDP glucuronosyltransferase family 2 member A1 complex locus)
- UPP2 (uridine phosphorylase 2)
- XXYLT1 (xyloside xylosyltransferase 1)
- XYLT1 (xylosyltransferase 1)
- XYLT2 (xylosyltransferase 2)

Gene list: PMC5902498-41598 2018 24445 MOESM3 ESM.xlsx-GATA1 ChIP-Seq peaks-Unnamed 5 GATA1
Study: PMC5902498
